Organism: Macaca mulatta
Source: Gene Ontology annotations
Aspect: molecular function
Evidence codes: IEA electronic annotation

Genes annotated directly: enables, IEA (5):
ANXA7, ATL1, ATL2, ATL3, OPA1

GO term: GTPase-dependent fusogenic activity
A GTPase activity that mediates the joining of two lipid bilayers to form a single membrane.
Identifier: GO:0140523
Synonyms: membrane fusion GTPase activity
Parent terms: is a GTPase activity; is a fusogenic activity
